GO term: positive regulation of rRNA processing
Species: Gallus gallus
Database: Gene Ontology annotations
Description: Any process that activates or increases the frequency, rate or extent of rRNA processing.
Identifier: GO:2000234
Parent terms: is a positive regulation of RNA metabolic process; is a regulation of rRNA processing
Regulates: positively regulates rRNA processing
Aspect: biological process
Evidence codes: IBA biological aspect of ancestor; IEA electronic annotation

Genes annotated directly (1):
- WDR75 (WD repeat domain 75): involved in, IBA; IEA

Genes annotated directly: involved in, IEA (7):
- WDR43 (WD repeat domain 43)
- UTP15 (UTP15, small subunit processome component)
- DIMT1 (DIM1 dimethyladenosine transferase 1 homolog)
- RIOK1 (RIO kinase 1)
- WBSCR22 (Williams-Beuren syndrome chromosome region 22)
- HEATR1 (HEAT repeat containing 1)
- RIOK2 (RIO kinase 2)
